Organism: Homo sapiens
Source: GenCC gene-disease validity submissions

Genes (1):
- GFER (growth factor, augmenter of liver regeneration): strong (autosomal recessive, Labcorp Genetics (formerly Invitae)) PMID:19409522 PMID:25269795; supportive (autosomal recessive, Orphanet) PMID:19409522; moderate (autosomal recessive, G2P) PMID:19409522 PMID:26018198; strong (autosomal recessive, PanelApp Australia) PMID:28155230

Disease: congenital cataract-progressive muscular hypotonia-hearing loss-developmental delay syndrome
Identifier: MONDO:0013116
